# macrophage, uterus

Organism: Homo sapiens
Source: Human Reference Atlas ASCT+B tables
Organ: uterus
References: https://doi.org/10.1101/2021.01.02.425073

Gene markers (5):
CD68, IL1B, CSF1R, SELENOP, CD14

Located in: stratum basalis
